APOH
Homo sapiens, miEAA, miRTarBase mature

microRNAs (41):
hsa-miR-103a-2-5p, hsa-miR-106a-5p, hsa-miR-106b-5p, hsa-miR-125a-3p, hsa-miR-150-5p, hsa-miR-17-5p, hsa-miR-186-3p, hsa-miR-20a-5p, hsa-miR-20b-5p, hsa-miR-302a-3p, hsa-miR-302b-3p, hsa-miR-302c-3p, hsa-miR-302d-3p, hsa-miR-302e, hsa-miR-335-5p, hsa-miR-372-3p, hsa-miR-373-3p, hsa-miR-378a-5p, hsa-miR-3934-5p, hsa-miR-4727-5p, hsa-miR-5001-3p, hsa-miR-512-3p, hsa-miR-519d-3p, hsa-miR-520a-3p, hsa-miR-520b-3p,
hsa-miR-520c-3p, hsa-miR-520d-3p, hsa-miR-520e-3p, hsa-miR-520g-3p, hsa-miR-520h, hsa-miR-526b-3p, hsa-miR-640, hsa-miR-6738-3p, hsa-miR-6778-3p, hsa-miR-6790-3p, hsa-miR-6791-3p, hsa-miR-6821-3p, hsa-miR-6829-3p, hsa-miR-6836-3p, hsa-miR-764, hsa-miR-93-5p
